CCDC117 (Homo sapiens): relations recorded in MSigDB transcription factor motif sets

CCDC117 has its expression controlled by FOXA1; FOXD3; FOXO4; FOXQ1.